Disease: autosomal recessive progressive external ophthalmoplegia with mitochondrial DNA deletions 5
Species: Mus musculus
Database: Alliance of Genome Resources disease annotations
Description: A chronic progressive external ophthalmoplegia that has material basis in homozygous or compound heterozygous mutation in the TOP3A gene on chromosome 17p11.2.
Identifier: DOID:0111524
Synonyms: PEOB5; progressive external ophthalmoplegia, autosomal recessive 5
Parent terms: is a Progressive External Ophthalmoplegia with Mitochondrial DNA Deletions, Autosomal Recessive
Evidence codes: IEA electronic annotation

Associated genes (1):
- Top3a (topoisomerase (DNA) III alpha): implicated via orthology, IEA based on TOP3A (Hsa)
